Organism: Aspergillus nidulans FGSC A4
Source: Gene Ontology annotations
Aspect: biological process
Evidence codes: IBA biological aspect of ancestor; IEA electronic annotation

Genes annotated directly (6):
- ste20: involved in, IEA
- skpA (SCF ubiquitin ligase subunit skpA): involved in, IEA
- ANIA_08751 (serine/threonine-protein kinase sidB): involved in, IBA
- cdcA (phosphoprotein phosphatase CDC14): involved in, IBA; IEA
- ANIA_05881 (Nur1/Mug154 family protein): involved in, IBA
- ANIA_06288 (protein mobA): involved in, IEA

Further genes annotated to more specific terms (5):
ANIA_09413 ANIA_09467 ANIA_01779 ANIA_01545 ANIA_03450

GO term: regulation of exit from mitosis
Any process involved in the progression from anaphase/telophase to G1 that is associated with a conversion from high to low mitotic CDK activity.
Identifier: GO:0007096
Parent terms: is a regulation of mitotic cell cycle phase transition
Regulates: regulates exit from mitosis
Child terms with annotated genes: negative regulation of exit from mitosis (5); positive regulation of exit from mitosis (1)
